Set: BRD3
Species: Homo sapiens
Database: Harmonizome dataset Pathway Commons Protein-Protein Interactions
Description: bromodomain containing 3. This gene was identified based on its homology to the gene encoding the RING3 protein, a serine/threonine kinase. The gene localizes to 9q34, a region which contains several major histocompatibility complex (MHC) genes. The function of the encoded protein is not known. [provided by RefSeq, Jul 2008] (NCBI Entrez Gene Database, 8019)
Link: http://www.ncbi.nlm.nih.gov/gene/8019
Set type: interacting protein
Association: protein-protein associations from low-throughput or high-throughput protein-protein interaction data
Measurement: association by data aggregation

Genes (195):
PRKCA, NCK2, ATAD3B, EPHB2, LIMK2, ABL1, PKN3, AR, APP, CSNK1A1, TNK2, TANK, CAMK2B, PRKAB1, AP2M1, ATP5F1B, GAK, PRKAB2, GAPVD1, SPEG, EIF2AK4, ACTB, MAP3K11, MAPK9, JAK1,
GSK3B, MTOR, CDK9, ACVR1B, DCK, BCR, MNAT1, MAP3K2, PRKAA1, EIF2AK1, IGF1R, PDHA1, PRKCB, DOK1, CDK12, ACOX3, ADCK1, NEK11, GSK3A, PTK2, MAP4K2, AP2A1, DOK2, AURKA, MYC,
SLK, SSB, CDK1, MARK3, ACVR1, TTN, CAMK2D, MELK, BRD4, CSK, ANAPC7, MAP1LC3B, CSNK2A1, ELAVL1, HIPK1, EPHA7, PDE4A, YEATS4, PTK2B, MAP4K5, CDC42BPA, TUBA1B, SHC1, PRKD2, ACTN4,
CLK1, ULK3, SACK1A, PAK4, CSNK1E, UBC, ACVR2B, MAPK1, ANP32A, BTK, CAMKK2, RPS6KA3, CDK7, BRAF, LYN, TBK1, SPP1, CAMK2G, TEC, SIK3, TESK2, SYK, CSNK2A2, PRKCD, IKBKE,
CAD, FER, FGFR1, EPHB1, PTPN18, CCNH, NTRK1, C2CD5, MAP2K2, YES1, ATF2, RPS6KA1, HCK, EPHB4, MAPK3, CSNK1D, MARK2, TNK1, PIP4K2C, TAOK3, INPPL1, STK16, MAP3K4, WEE1, FRYL,
RPS6KA2, GRAMD1A, EIF3J, TBKBP1, TNIK, COQ8A, PRKCQ, NQO2, NLK, PKN1, MLLT1, BRD2, TNFRSF14, DCTPP1, HSP90AB1, MARK4, PKMYT1, AZI2, CDK5, PRKDC, CDK2, MAPK14, FYN, MAPK6, SRPK2,
ADK, KIT, ANXA2, TYK2, SEC16A, RIPK2, PDPK1, MAP3K3, DYRK1A, BMPR1A, SRRM2, ABL2, AFF4, GFPT1, MAPK8, PLK4, TMX1, ALDOA, BMP2K, ATP5F1C, HRNR, AAK1, DDR1, LIMK1, TAOK1,
SRC, ADAM28, JAK2, INSR, TGFBR1, AP2B1, ARAF, SIK2, AHRR, NEK9, ALPK3, TMEM94, ANAPC5, AURKB, CSNK2B, BRD7, CSNK1G3, LSM14A, G3BP1, ATP5F1A
